dopamine transport (GO:0015872)
Mus musculus, miEAA, GO Annotations indirect mature

microRNAs (5):
mmu-miR-301b-3p, mmu-miR-19b-3p, mmu-miR-694, mmu-miR-24-3p, mmu-miR-297a-5p
